# autosomal dominant intellectual developmental disorder 29

Organism: Xenopus laevis
Source: Alliance of Genome Resources disease annotations
Evidence codes: IEA electronic annotation

An autosomal dominant intellectual developmental disorder that has material basis in an autosomal dominant mutation of the SETBP1 gene on chromosome 18q12.3.

Associated genes (2):
- setbp1.L (SET binding protein 1 L homeolog): implicated via orthology, IEA based on SETBP1 (Hsa)
- setbp1.S (SET binding protein 1 S homeolog): implicated via orthology, IEA based on SETBP1 (Hsa)

Identifier: DOID:0070059
Synonyms: autosomal dominant mental retardation 29; autosomal dominant non-syndromic intellectual disability 29; intellectual disability, autosomal dominant 29; MRD29
Parent terms: is a autosomal dominant intellectual developmental disorder
